Gene list: ALVA31
Species: Homo sapiens
Database: Enrichr library NCI-60 Cancer Cell Lines
Set type: genes highly expressed in a cancer cell line relative to other lines
Resource: http://biogps.org/downloads/

Genes (560):
DMP1 MYH8 MRPL46 FGFR1 LOC390998 RBPJL HDLBP DPYSL4 PCYT1B SPAG11B KCNC2 PPARG GSPT2 MS4A2 COX17 AIRE VDR LAMA3 EPHX3 ATF7IP SCN11A PRRC2C ZNF44 SAFB DGKE
MED7 SLIRP IGSF9B H3C11 OTUD4 MMRN1 LRP2BP RGS6 PPIAL4A COMMD3 RABEPK ACOX2 NEU3 FASTKD2 PTPRB RFC1 ZNF287 MED6 LOC100287483 C9ORF38 TRMT61A SLC6A3 TRIM14 NPVF SIGLEC8
FGF18 HNRNPM RIC8B PURG CENPI GET3 CPA1 KIAA1654 RUNX1 EPB41L4A-DT ZNF430 TAS2R14 UNC93A EMSY FIP1L1 HPCAL4 HTATSF1 DDR1-DT FAM66D GABRA3 MAST2 ZNF721 LAMB4 TAOK1 H2BC10
TRIM10 SFTPC ABCC8 CLN8 DCLK2 SLC9A7 GINS3 SHMT1 STX1A FLJ21369 NAT8B EIF5 PLXNB1 MGAT4C NAPG ERGIC2 IFNA8 UBL5 PTPRS SVIL CRACDL TNKS MAPK4 LDHB LPAR1
PFDN2 B3GALNT1 RALBP1 ELL2 MRPL9 ATP9A EMC8 H3C6 DBT FAM120C LOC729991 PTTG2 ORC5 ZDHHC3 PMCHL1 CASR BTBD7 PTPN2 ECD CD33 ARL14 NDUFB7 SLCO1B3 TMEM143 HS3ST1
CSH1 NPM1 RNF115 IPPK EXOSC4 TFCP2 APC2 NOL4 COX7B SLC12A4 CSH2 GPR37 IZUMO4 DISC1 FOXO4 BRIX1 TAF1A SCN2B LSM12 BLTP3B CLCN1 NCOR2 POLR3G SKIL MED27
GGCX POU5F1P4 PDE4A RBP4 MRPS12 DNAJC9 MRPS35 ZNF440 NEK1 RGS12 ZNF248 FAR2 H2BC3 ACP1 PPAN SYNJ2 ALDH1A3 ASNSD1 TRAFD1 ZNF335 AVPR1A RTEL1 RAB40AL TARS2 NPFFR1
SIVA1 CCK LAMA4 SGCA NOP14-AS1 LZTS1 LRRN2 MPZL1 ITGB1BP1 MTCL2 ETNK1 NIN IKZF3 FXN LOC100287204 CKS2 PCDH11Y ANXA7 AQP4 PRLH ZNF671 ASB9 ZFR UBQLN4 SERPINB5
ZNF816 ECSIT RAD21L1 H2AC15 TEX12 FAM135A EPX EIF5A ABCA1 MMP13 EXPH5 ADH1B SMG1 LOXL2 SENP5 BPNT1 PPFIA3 RNFT1 DNAJC4 CHML PDE4C SLC27A5 NHERF4 BAIAP2 KTN1
PYGM ADAMTSL2 L2HGDH ANXA11 ZNF221 SH2D3A ZC3H7B CALD1 ASAH1 HK2 ING3 DCLRE1C APPBP2 ZNF587 MEX3D SAA3P PRPF31 IMPG2 TRD YWHAH-AS1 ZNF551 KRT32 LOC728361 HTR2A CYRIB
NPY4R FLJ14100 SLC39A8 NDUFAF7 ATP5ME ACP6 GP1BB STAMBPL1 GADD45GIP1 S100A14 RRN3P1 ABI3BP PRSS3 SLC2A4 DTNA PPP1R3A HSP90AA1 SLC35E1 RPS11 CCDC71 MTERF1 FOXE1 FLJ00049 F12 THOC5
EED GEMIN2 ORC6 CRYBG1 NOP16 XRCC2 CRIPT ATN1 TRAV8-3 DUSP12 GPR45 PRMT8 UBR2 PRDM4 NRF1 SETD1A MZT2B PAX4 ZCCHC14 ASMT ATP8B1 POLR3B ATXN3 MYH14 RPL13
GNL3L SURF2 COL8A1 RASSF8 RECQL SYCP1 TAL1 HNRNPD CTNS TSPAN9 CDCA4 PPAT B4GALT1 MLL4 PURA POLR2C ELN HSPE1 S100A13 BLVRA MAP2K7 ZNF771 IFNA7 BMAL2 CMAS
VDAC2 HYAL4 ITGB3 HSD17B3 CACNA1D PMS2P3 HCG4B NUDT11 DYM CHRNA4 PAK1IP1 MARK2 SMAD6 SIM2 ITIH4 GOLT1B KCNJ5 PPIF ALMS1 UBE3B KRT75 TAS2R4 LEP CHRD MAGEA5P
EDA CAMK2G ACADL FAM32A NOL8 MAK PAGE1 GTPBP8 DCTN2 SYT12 RPA4 SYNM TAS2R1 PQBP1 MRPS16 ITFG2 PDGFRA LOC729164 SRSF7 SOS2 NOX3 NBR2 CRHR2 H4C2 TBX4
ADK NSUN6 ZNF701 SAPCD1 DPP4 TFAM GUF1 CHRNA1 FUT9 IGF2BP3 XIAP CDH22 PHB1 ST3GAL4 PTPN22 OPRD1 UNG AFDN PLA2G12A OXSM H2AC18 SERPINB13 FAM106A ERCC6L PKP1
MAPRE3 ESF1 ADGRF1 AVPR2 GUCA1B WNT2B RPS21 MSL3 EXOSC7 ATRX HS6ST1 CBX5 TOP1 SPN SMIM7 CD36 FUT5 TTLL5 GSTCD PAX2 CCDC121 G3BP1 RAB40A IL17A MRPL19
KIAA1661 NRIP1 TPMT ATF5 RPL23AP53 ZNF611 IKZF4 FOXP3 CAV3 ANXA10 CAPRIN2 RPP40 ZNF639 OR7A17 KLHL24 ERG SPTBN1 CYP2C8 ICOSLG ZNF304 KCNE5 TGFB1 ZC3H14 CYP2C9 HDAC6
UBE2E1 IL18 LTB4R2 KPNB1 CABP1 SAR1A RNASEH1 IFNA14 EFCAB11 NOVA1 FKBP1A MTERF3 LRAT PPA2 INTS13 FAM120A KAT6B UCP1 VENTXP1 FBXW12 COX7C WDR83OS RNF186 YARS2 CDK13
MED21 CACNA1G DLG1 NDUFA7 ABI2 TEX10 ZNF696 POLR1B TRPM3 MAGEA10 TMEM156 NRP1 DNAH7 LPCAT4 LY6G6D DIP2A ADGRD2 DLG4 FH OSBPL1A BMP8B AKAP1 CHMP2B BMI1 PAICS
PDLIM5 CDH15 TLE6 DUX1 TNFSF15 ALPK1 POU6F1 H2AP SLC38A7 CBLB HCG2P7 SNTB2 ITSN1 GRIA4 MSMB LRRC14 ADCY9 GTSE1 PARVB RPP14 RRP15 ABO MAT2A ARSD RHO
NPR3 LOC100289109 RPS24 ADRB1 POGZ FLAD1 ZNF589 FOXB1 OBSL1 AP4S1 SMARCA4 METTL18 MRPL57 ADO PPP1R13B FAM110D CRP EMC3 POLR3K CXCR3 H2BC4 JMJD1C ZNF669 GRPEL1 USP19
NUP188 OR7C1 FSTL4 ISCA1 OTULINL OR7A10 CEBPZ THRA NT5C2 TRA2B
